# C8orf82

Organism: Homo sapiens
Source: miEAA, NPInter mature

microRNAs (4):
hsa-miR-4286 hsa-miR-513c-5p hsa-miR-514b-3p hsa-miR-361-3p
